# Ino80 complex

Organism: Candida dubliniensis CD36
Source: Gene Ontology annotations
Aspect: cellular component
Evidence codes: IEA electronic annotation

A multisubunit protein complex that contains the Ino80p ATPase; exhibits chromatin remodeling activity.

Genes annotated directly (2):
- CD36_02740 (uncharacterized protein): part of, IEA
- HTA3 (histone H2AZ): part of, IEA

Identifier: GO:0031011
Synonyms: INO80 chromatin remodeling complex
Parent terms: is a INO80-type complex; part of nuclear chromosome
